CDK1 (cyclin dependent kinase 1)
Homo sapiens, KEA3, PhosD.All library

Content: substrates predicted by PhosD

Predicted substrates (2840):
ABCA1, ABCB10, ABCC1, ABCC12, ABCC2, ABCC4, ABCD3, ABCF1, ABCG1, ABI1, ABI2, ABL1, ABL2, ABLIM1, ABR, ACACA, ACACB, ACAP1, ACIN1, ACLY, ACP5, ACTN1, ACTN2, ACTN4, ACVR1B,
ACVRL1, ADAP1, ADAP2, ADAR, ADH1B, ADH5, ADNP, ADNP2, AEBP2, AFAP1L2, AFDN, AGGF1, AGR2, AHI1, AHNAK, AHR, AHSA1, AIF1L, AIP, AIRE, AJUBA, AKAP1, AKAP10, AKAP12, AKAP5,
AKAP8, AKT1, AKT2, ALK, ALYREF, AMBRA1, AMFR, AMPH, ANAPC2, ANAPC4, ANAPC5, ANAPC7, ANK2, ANK3, ANKFY1, ANKRD10, ANKRD11, ANKRD12, ANKRD13A, ANKRD13B, ANKRD2, ANKRD28, ANKRD40, ANKRD46, ANKS1A,
ANKS1B, ANLN, AP1B1, AP1G1, AP1G2, AP2A1, AP2A2, AP2B1, AP3B1, AP3D1, AP4B1, AP4E1, APAF1, APBA1, APBA2, APBA3, APBB1, APBB2, APBB3, APC, APC2, API5, APLP1, APLP2, APP,
APPBP2, APPL1, APTX, AR, ARAF, ARF1, ARF3, ARF4, ARF5, ARF6, ARFGEF1, ARHGAP1, ARHGAP17, ARHGAP19, ARHGAP21, ARHGAP5, ARHGEF11, ARHGEF17, ARHGEF18, ARHGEF2, ARHGEF28, ARHGEF5, ARHGEF7, ARID1A, ARID1B,
ARID4A, ARID4B, ARIH2, ARL1, ARL3, ARL5A, ARL8B, ARMC1, ARMC8, ARMCX2, ARMCX3, ARNT, ARNT2, ARPC1A, ASAP1, ASAP2, ASB15, ASB16, ASB2, ASB3, ASB6, ASB8, ASB9, ASCC1, ASCC2,
ASPH, ASPM, ASPSCR1, ATAD1, ATAD2, ATF1, ATF2, ATF3, ATF4, ATF6, ATG16L1, ATG7, ATM, ATP1A1, ATP2A2, ATP2B1, ATP2B2, ATP2B4, ATP2C1, ATP4A, ATP5F1B, ATP6V1H, ATP7B, ATR, ATXN10,
ATXN7, AURKA, AURKB, AURKC, AXIN1, AXL, BACH1, BAG1, BAG3, BAG6, BAIAP2, BAIAP2L1, BANK1, BARD1, BARX1, BAZ1A, BAZ1B, BAZ2A, BAZ2B, BCAR1, BCAR3, BCAS3, BCL10, BCL11B, BCL2,
BCL2L1, BCL2L2, BCL3, BCL6, BCOR, BCR, BDP1, BHLHA15, BHLHE41, BIN1, BIRC2, BIRC3, BIRC6, BIRC7, BIRC8, BLK, BLM, BLNK, BLVRA, BMAL1, BMI1, BMP2K, BMPR1A, BMX, BNC2,
BPTF, BRAF, BRAP, BRCA1, BRD1, BRF1, BRIP1, BRPF3, BRSK1, BRSK2, BSPRY, BTAF1, BTK, BTRC, BUB1, BUB1B, BUB3, BZW2, C2CD2, C2CD5, CABLES1, CABLES2, CABP1, CACNA1A, CAD,
CALML3, CALU, CAMK1D, CAMK2A, CAMK2D, CAMSAP2, CAMSAP3, CAND1, CAND2, CAPN1, CAPN2, CAPN6, CAPNS1, CARD11, CARD8, CARD9, CASD1, CASK, CASKIN1, CASP1, CASP10, CASP14, CASP2, CASP3, CASP4,
CASP6, CASP7, CASP8, CASP8AP2, CASP9, CASQ2, CBL, CBLB, CBLC, CBR1, CBR4, CBX1, CBX2, CBX3, CBX4, CBX5, CBX6, CBX7, CBX8, CCAR1, CCNA1, CCNA2, CCNB1, CCNB2, CCNC,
CCND1, CCND2, CCND3, CCNE1, CCNF, CCNG1, CCNH, CCNJ, CCNK, CCNT1, CCNT2, CCNY, CD2AP, CDC14B, CDC16, CDC20, CDC23, CDC25A, CDC25B, CDC27, CDC34, CDC42, CDC42BPB, CDC5L, CDC6,
CDC7, CDK1, CDK11A, CDK11B, CDK12, CDK13, CDK14, CDK16, CDK19, CDK2, CDK20, CDK3, CDK4, CDK5, CDK6, CDK7, CDK8, CDK9, CDKL5, CDKN2A, CDKN2C, CDYL, CEBPA, CEBPB, CEBPD,
CEBPE, CEBPG, CEBPZ, CELF1, CELF2, CENPA, CENPB, CENPE, CENPS, CENPT, CEP164, CEP170, CEP55, CEP70, CFLAR, CFTR, CHAF1B, CHD1, CHD1L, CHD3, CHD4, CHD5, CHD8, CHEK1, CHEK2,
CHERP, CHFR, CHN2, CHP1, CHRAC1, CHTF18, CHUK, CIAO1, CILK1, CIP2A, CIRBP, CISH, CIT, CKAP5, CLASP1, CLASP2, CLIC1, CLINT1, CLIP3, CLK1, CLK2, CLK3, CLPB, CLTC, CLTCL1,
CNGA2, CNKSR2, CNN2, CNOT4, CNOT9, COP1, COPA, COPB1, COPE, COPG1, COPG2, COPS2, COPS3, COPS4, COQ10B, CORO1B, CORO1C, CORO2A, CPNE1, CPNE3, CPNE4, CPNE7, CPNE8, CPS1, CPSF6,
CPSF7, CRADD, CREB1, CREB3L1, CREB3L2, CREB3L3, CREB3L4, CREBBP, CREBL2, CREBZF, CRELD1, CRELD2, CREM, CRK, CRKL, CRNN, CRX, CRYL1, CRYM, CSDE1, CSE1L, CSK, CSNK1A1, CSNK1A1L, CSNK1D,
CSNK1E, CSNK1G2, CSNK1G3, CSNK2A1, CSNK2A2, CSNK2A3, CSNK2B, CSRP1, CSRP3, CSTF2, CTBP1, CTBP2, CTCF, CTCFL, CTDP1, CTDSP2, CTDSPL, CTDSPL2, CTIF, CTNNB1, CTNNBL1, CTNND1, CTNND2, CTTN, CUEDC2,
CUL1, CUL2, CUL3, CUL4A, CUL4B, CUL5, CUL7, CUL9, CUX1, CUX2, CWC22, CXXC1, CYLD, CYTH2, DAAM1, DAB1, DAB2, DAB2IP, DAPK1, DAPK3, DARS1, DAXX, DAZAP1, DBF4, DBNL,
DCAF1, DCAF12, DCAF5, DCAF6, DCAF7, DCAF8, DCST1, DCUN1D1, DDB1, DDB2, DDIT3, DDR1, DDR2, DDX1, DDX17, DDX18, DDX19B, DDX20, DDX21, DDX23, DDX24, DDX31, DDX39A, DDX39B, DDX3X,
DDX41, DDX42, DDX46, DDX5, DDX54, DDX60, DEDD, DEDD2, DENND3, DEPDC1, DEPTOR, DES, DGCR8, DGKZ, DHRS3, DHX15, DHX16, DHX30, DHX33, DHX36, DHX38, DHX9, DIAPH1, DIAPH2, DIAPH3,
DICER1, DIDO1, DIO2, DIXDC1, DKC1, DLC1, DLG1, DLG2, DLG3, DLG4, DLG5, DMAP1, DMD, DMTF1, DNAAF5, DNAJC1, DNAJC13, DNAJC7, DNM1, DNM1L, DNM2, DNM3, DNMT1, DNMT3A, DNMT3B,
DOCK2, DOCK3, DOCK4, DOK1, DOK2, DOK3, DOK4, DOK5, DOK6, DPF2, DR1, DRG1, DRP2, DST, DTX3L, DUSP11, DUSP15, DUSP19, DUSP23, DUSP26, DUSP28, DUSP3, DUSP5, DUSP7, DUSP8,
DVL1, DVL2, DVL3, DYNC1H1, DYNC1I1, DYNC1I2, DYNC2I2, DYRK1A, DYRK1B, DYRK2, DYSF, DZANK1, DZIP1, DZIP3, E2F1, E2F2, E2F3, E2F4, E2F5, E2F6, ECT2, EDC4, EDF1, EEA1, EED,
EEF1B2, EEF1D, EEF1G, EEF2, EEF2K, EFCAB14, EFCAB6, EFHD2, EFR3A, EFS, EFTUD2, EGFR, EGR1, EGR2, EHD1, EHD2, EHMT1, EHMT2, EIF1AD, EIF1AX, EIF2AK2, EIF2B5, EIF2S1, EIF3A, EIF3B,
EIF3C, EIF3E, EIF3G, EIF3I, EIF3K, EIF3L, EIF3M, EIF4A1, EIF4A2, EIF4A3, EIF4B, EIF4G1, EIF4G2, EIF5, EIF5A, EIF5B, ELAVL1, ELF1, ELF2, ELF4, ELK1, ELK4, ELMO2, EML2, EML4,
ENAH, EP300, EP400, EPAS1, EPB41, EPB41L1, EPB41L3, EPB41L4B, EPHA2, EPHA3, EPHB1, EPHB2, EPHB4, EPHX2, EPN1, EPS15, EPS15L1, EPS8, EPS8L1, EPS8L2, EPS8L3, ERAL1, ERBB2, ERBB3, ERBB4,
ERCC1, ERCC3, ERCC5, ERCC6, ERF, ERG, ERP44, ESR1, ESR2, ESRP2, ESRRA, ESRRB, ESRRG, ESYT1, ESYT2, ETNK2, ETS1, ETS2, ETV5, ETV6, EVL, EWSR1, EXOC8, EXOSC5, EXOSC6,
EXOSC7, EXOSC8, EXOSC9, EZH1, EZH2, EZR, FADD, FAF1, FAF2, FAM13B, FANCG, FANCL, FANCM, FARP1, FAS, FASN, FAU, FBXW11, FBXW4, FBXW7, FCHSD1, FCHSD2, FEM1A, FEM1B, FEM1C,
FEN1, FER, FES, FGD1, FGD6, FGR, FHL1, FHL2, FHL3, FHL5, FHOD3, FIS1, FKBP14, FKBP4, FKBP5, FKBP8, FKBP9, FKBPL, FLG, FLI1, FLNA, FLNB, FLNC, FMNL1, FMNL2,
FMR1, FNBP1, FNBP1L, FNBP4, FOS, FOXA1, FOXC1, FOXF2, FOXG1, FOXH1, FOXJ2, FOXJ3, FOXL2, FOXN2, FOXN3, FOXO1, FOXO3, FOXO4, FOXP1, FRK, FRMPD4, FRYL, FTH1, FUBP1, FUBP3,
FURIN, FUS, FXR1, FYB1, FYCO1, FYN, G3BP1, G3BP2, GAB1, GAB3, GABPA, GABPB1, GAK, GALK1, GAPDH, GAPVD1, GART, GAS7, GATA1, GATA2, GATA3, GATA4, GATA6, GATAD2A, GCA,
GCN1, GEMIN5, GFI1, GFM1, GFOD1, GGA1, GIPC1, GIT1, GIT2, GLI1, GLI2, GLIS2, GLRX, GLRX3, GLS2, GLUD1, GLYR1, GNB1, GNB5, GOPC, GORASP1, GPATCH8, GPD1L, GPN1, GPRASP1,
GPS1, GPX1, GPX2, GRAP, GRAP2, GRB10, GRB14, GRB2, GRB7, GRIP1, GRK2, GRK5, GRK6, GRWD1, GSK3A, GSK3B, GSS, GSTK1, GSTM4, GSTO1, GSTZ1, GSX2, GTF2B, GTF2E1, GTF2E2,
GTF2F1, GTF2F2, GTF2H1, GTF2H2, GTF3A, GTF3C2, GTF3C3, GTPBP4, GZF1, H1-0, H1-1, H1-10, H1-2, H1-3, H1-5, H2AC11, H2AC18, H2AC20, H2AC4, H2AX, H2AZ1, H2AZ2, H2BC13, H2BC21, H2BC26,
H2BC3, H3-3A, H3-4, H3C1, H3C13, H4C16, H4C7, HACE1, HADHA, HAND1, HAND2, HAT1, HCK, HCLS1, HCN2, HCN3, HCN4, HDAC6, HDHD2, HDLBP, HEATR3, HEATR5B, HECW1, HECW2, HERC2,
HERPUD1, HERPUD2, HES1, HES6, HGS, HHEX, HIBADH, HIC1, HIF1A, HINFP, HIP1, HIPK1, HIPK2, HIPK3, HIPK4, HIRA, HIVEP2, HIVEP3, HLTF, HLX, HMGB1, HNF1A, HNF1B, HNF4A, HNRNPA0,
HNRNPA1, HNRNPA2B1, HNRNPA3, HNRNPAB, HNRNPC, HNRNPCL1, HNRNPD, HNRNPDL, HNRNPF, HNRNPH1, HNRNPH3, HNRNPK, HNRNPL, HNRNPM, HNRNPR, HOXA10, HOXA11, HOXA2, HOXA3, HOXA5, HOXA7, HOXB6, HOXB7, HOXB9, HOXC10,
HOXC11, HOXC8, HP1BP3, HPCA, HRAS, HSD17B12, HSD17B4, HSF1, HSF2, HSF2BP, HSH2D, HSP90AA1, HSP90AB1, HSP90B1, HTATSF1, HTRA1, HTRA2, HTT, HUWE1, IBTK, ID4, IFI16, IFIH1, IFIT1, IFIT3,
IFIT5, IFRD1, IFT70A, IGF1R, IGF2BP1, IGF2BP2, IGF2BP3, IGFBP3, IKBKB, IKBKE, IKZF1, IKZF3, IL16, ILK, ILRUN, INA, INF2, ING1, ING2, ING3, ING4, ING5, INPPL1, INSR, IPO11,
IPO13, IPO4, IPO5, IPO7, IPO8, IPO9, IQGAP1, IQGAP3, IQSEC2, IRAK1, IRF1, IRF2, IRF2BPL, IRF3, IRF5, IRF8, IRF9, IRS1, IRS2, IRS4, IRX1, ISG15, ITCH, ITK, ITPK1,
ITPR1, ITPR3, ITSN1, ITSN2, JADE1, JADE2, JADE3, JAK1, JAK2, JAK3, JDP2, JUN, JUNB, JUND, JUP, KALRN, KANK1, KANK2, KARS1, KAT2A, KAT2B, KAT5, KAT6A, KAT6B, KAT7,
KAT8, KATNA1, KATNAL1, KATNB1, KAZN, KCMF1, KCNA1, KCNA2, KCNA3, KCNA4, KCNA5, KCNC1, KCND2, KCND3, KCNIP3, KCNQ1, KDM1A, KDM2A, KDM2B, KDM4A, KDM5A, KDM5B, KDM6A, KDM6B, KDR,
KDSR, KHDRBS1, KHDRBS2, KHDRBS3, KHSRP, KIF11, KIF13A, KIF13B, KIF15, KIF17, KIF18A, KIF1A, KIF1B, KIF1C, KIF20B, KIF21A, KIF23, KIF26B, KIF2C, KIF5A, KIF5B, KIF5C, KIFAP3, KIFBP, KIFC2,
KIT, KLC1, KLC2, KLC4, KLF1, KLF11, KLF13, KLF2, KLF4, KLF5, KLF6, KLF8, KLF9, KMT2A, KMT2B, KMT2C, KMT2D, KMT2E, KMT5A, KMT5C, KPNA1, KPNA2, KPNA3, KPNA4, KPNA6,
KPNB1, KRAS, KRIT1, KSR1, KSR2, L3MBTL1, L3MBTL3, LARP1, LARP1B, LARP4, LARP4B, LARP7, LASP1, LATS1, LATS2, LBR, LCK, LCOR, LCP2, LDHA, LDHAL6A, LDHB, LEMD3, LIG1, LIG3,
LIG4, LIMA1, LIMCH1, LIMD1, LIMK1, LIN7A, LIN7C, LLGL1, LMNA, LMNB1, LMO4, LMO7, LMTK1, LMTK2, LNX2, LONP2, LPCAT1, LPCAT4, LPIN2, LPP, LPXN, LRBA, LRP1, LRP2, LRPPRC,
LRRK1, LRRK2, LRSAM1, LTA4H, LTBP2, LTK, LTN1, LYN, LYST, MACROH2A1, MACROH2A2, MAFG, MAFK, MAGI1, MAK, MALT1, MAP2K1, MAP2K2, MAP2K3, MAP2K4, MAP2K5, MAP2K7, MAP3K1, MAP3K10, MAP3K12,
MAP3K14, MAP3K20, MAP3K3, MAP3K4, MAP3K5, MAP3K7, MAP3K8, MAP4K1, MAP4K4, MAP4K5, MAPK1, MAPK10, MAPK11, MAPK12, MAPK13, MAPK14, MAPK3, MAPK6, MAPK7, MAPK8, MAPK8IP1, MAPK8IP2, MAPK8IP3, MAPK9, MAPKAPK2,
MAPKAPK3, MAPKAPK5, MAPRE1, MARCHF2, MARCHF5, MARCHF6, MARF1, MARK1, MARK2, MARK4, MAST1, MAST2, MASTL, MAT2B, MATK, MATR3, MAX, MAZ, MCM2, MCM3AP, MCM4, MCM5, MCM6, MCM7, MCM8,
MCPH1, MCRS1, MDC1, MDH1, MDM4, MDN1, MECOM, MEIS1, MEIS2, MELK, MET, METAP2, MEX3B, MEX3C, MEX3D, MFN1, MGA, MGRN1, MIB1, MICAL1, MICAL3, MICU1, MICU2, MID1, MIDEAS,
MIER1, MINK1, MIS18BP1, MITF, MKI67, MKNK1, MKNK2, MKRN1, MKRN3, MLH1, MLH3, MLKL, MLLT10, MLLT6, MLST8, MMS19, MNAT1, MNDA, MNMIP1, MNT, MOK, MON2, MORC2, MORF4L1, MOS,
MPDZ, MPRIP, MRE11, MRPL43, MRPS25, MRPS5, MRPS9, MSI2, MSL2, MSN, MST1R, MSX1, MSX2, MTA1, MTA2, MTA3, MTF2, MTG2, MTHFD1, MTHFD2, MTHFSD, MTIF2, MTMR2, MTMR4, MTMR6,
MTOR, MTPN, MTREX, MUL1, MUS81, MVK, MXD1, MYB, MYBBP1A, MYBL1, MYBL2, MYC, MYCN, MYD88, MYH9, MYL11, MYL12A, MYL3, MYL6B, MYL9, MYNN, MYO16, MYO1E, MYO1F, MYO9B,
MYOD1, MYOF, MYOG, MYSM1, N4BP2, NAA10, NAA25, NABP1, NABP2, NAIP, NAPA, NAPB, NAPG, NAT10, NAV1, NBEA, NBEAL2, NBN, NBR1, NCAPD2, NCAPG, NCAPG2, NCBP1, NCK1, NCK2,
NCKIPSD, NCOA1, NCOA2, NCOA3, NCOR1, NCOR2, NCS1, NDE1, NDEL1, NDUFV2, NEB, NEBL, NEDD1, NEDD4, NEDD4L, NEDD8, NEDD9, NEFL, NEFM, NEK2, NEK6, NEK8, NEK9, NELFE, NET1,
NEURL1, NF1, NF2, NFATC1, NFATC2, NFATC3, NFE2, NFE2L2, NFKB1, NFKB2, NFKBIA, NFKBIB, NFX1, NFYB, NFYC, NGFR, NHERF1, NHERF2, NIFK, NIN, NINL, NIP7, NIPBL, NISCH, NKX2-1,
NKX2-5, NKX3-1, NLK, NLRC4, NLRP1, NLRP10, NMI, NMT1, NMT2, NOC2L, NOC4L, NOD1, NOD2, NOL3, NOM1, NONO, NOS1AP, NOTCH1, NOTCH3, NOTCH4, NPAS2, NPLOC4, NPM1, NPM3, NR0B1,
NR0B2, NR1D2, NR1H2, NR1H3, NR1H4, NR1I2, NR2C1, NR2C2, NR2E1, NR2F1, NR2F2, NR3C1, NR3C2, NR4A1, NR4A2, NR5A1, NR5A2, NRAS, NRBP1, NSD1, NSD2, NSD3, NSFL1C, NSUN6, NT5DC3,
NTPCR, NTRK1, NTRK2, NTRK3, NUAK1, NUAK2, NUB1, NUCB1, NUCB2, NUCLEOLIN, NUMB, NUMBL, NUP133, NUP153, NUP210, NUP214, NUP50, NVL, NXF1, NXF3, NXN, NXNL1, OAZ2, OBI1, OCRL,
OGA, OGT, OPA1, ORC1, ORC4, OSBP, OSBP2, OSBPL11, OSBPL1A, OSBPL3, OSBPL5, OSBPL8, OSTF1, OTUB1, OTUD4, OTUD5, OTUD6B, OTUD7B, OXSR1, P4HA1, P4HB, PA2G4, PABPC1, PABPC4, PABPN1,
PACSIN1, PACSIN2, PACSIN3, PAFAH1B1, PAICS, PAK1, PAK2, PAK4, PAK6, PALS1, PALS2, PAN2, PAN3, PARD3, PARD6A, PARD6B, PARP1, PARP10, PARVA, PASK, PATJ, PATZ1, PAX2, PAX3, PAX5,
PAX6, PAX7, PAX8, PAXIP1, PBK, PBX1, PBX2, PC, PCBP1, PCBP2, PCF11, PCGF2, PCGF3, PCGF5, PCGF6, PCIF1, PDCD4, PDCD6, PDCL, PDCL3, PDE4A, PDE4D, PDE5A, PDE7B, PDGFRA,
PDGFRB, PDIA2, PDIA3, PDIA4, PDIA6, PDK1, PDK3, PDLIM1, PDLIM3, PDLIM7, PDPK1, PDS5A, PDS5B, PDX1, PDZD8, PDZK1, PEA15, PEF1, PER2, PER3, PEX10, PGD, PGR, PHC1, PHC2,
PHF1, PHF11, PHF20, PHF21A, PHF23, PHF8, PHGDH, PHKG2, PHLDA1, PHLDA3, PHLPP1, PHLPP2, PHOX2A, PHRF1, PI4K2B, PIAS3, PIAS4, PICALM, PIDD1, PIK3C2A, PIK3C2B, PIK3C3, PIK3CA, PIK3CB, PIK3R1,
PIK3R2, PIK3R3, PIK3R4, PIM1, PIN1, PIP4K2A, PIP4K2C, PIP5KL1, PITPNA, PITPNB, PITPNM1, PJA1, PJA2, PKMYT1, PKN1, PKN2, PKP1, PKP2, PKP3, PKP4, PLA2G4A, PLA2G4B, PLAA, PLAGL1, PLAGL2,
PLCB1, PLCB2, PLCB3, PLCG1, PLCG2, PLCH1, PLCL2, PLD1, PLD2, PLEC, PLEKHA1, PLEKHA4, PLEKHA5, PLEKHF2, PLEKHM1, PLEKHO1, PLK1, PLK3, PML, PMS1, PMS2, PNKP, POGK, POGZ, POLB,
POLDIP3, POLR2G, POLR3F, POT1, POTEE, POU1F1, POU2F1, POU2F2, POU5F1, PPARA, PPARG, PPARGC1A, PPFIBP1, PPID, PPIL4, PPP1CA, PPP1CB, PPP1CC, PPP1R12A, PPP1R12B, PPP1R12C, PPP1R13B, PPP1R13L, PPP1R16A, PPP1R8,
PPP1R9A, PPP1R9B, PPP2CA, PPP2CB, PPP2R1A, PPP2R1B, PPP2R2A, PPP2R2B, PPP2R3A, PPP2R5A, PPP2R5B, PPP2R5C, PPP2R5D, PPP2R5E, PPP3CA, PPP3CB, PPP3CC, PPP3R1, PPP4C, PPP5C, PPP6C, PRAM1, PRDM1, PRDM2, PRDX1,
PRDX3, PRDX4, PRDX6, PREX1, PREX2, PRICKLE3, PRKAA1, PRKAA2, PRKACA, PRKACB, PRKCA, PRKCB, PRKCD, PRKCE, PRKCG, PRKCI, PRKCZ, PRKD1, PRKD2, PRKDC, PRKG1, PRKN, PRMT2, PRMT3, PRPF19,
PRPF40A, PRPF6, PRPH, PRX, PSMC1, PSMC2, PSMC3, PSMC3IP, PSMC4, PSMC5, PSMC6, PSMD1, PSMD10, PSMD11, PSMD12, PSMD2, PSMD5, PSMD6, PSMD9, PSPC1, PSTPIP1, PTBP1, PTBP2, PTBP3, PTGR3,
PTK2, PTK2B, PTK6, PTP4A1, PTP4A3, PTPMT1, PTPN1, PTPN11, PTPN12, PTPN13, PTPN14, PTPN18, PTPN22, PTPN23, PTPN4, PTPN5, PTPN6, PTPRB, PTPRF, PTPRJ, PTPRK, PTPRS, PUF60, PUM1, PUM2,
PXDC1, PXN, PYCARD, QKI, RAB10, RAB11A, RAB11B, RAB11FIP3, RAB11FIP4, RAB11FIP5, RAB13, RAB14, RAB1A, RAB21, RAB22A, RAB25, RAB2A, RAB2B, RAB31, RAB35, RAB3A, RAB3D, RAB4A, RAB5A, RAB5B,
RAB5C, RAB6A, RAB6B, RAB7A, RAB8A, RAB8B, RABGAP1, RABL2A, RABL2B, RAC1, RAC3, RACGAP1, RACK1, RAD17, RAD18, RAD23A, RAD23B, RAD51, RAD51C, RAD54B, RAD54L2, RAE1, RAF1, RAI14, RALA,
RALBP1, RALGAPA1, RALY, RAN, RANBP1, RANBP2, RANBP3, RANBP6, RANGAP1, RAP1A, RAP1B, RAP1GAP, RAP1GDS1, RAP2A, RAP2C, RAPGEF2, RAPH1, RAPSN, RARA, RARB, RARG, RASA1, RASGRF1, RASSF1, RAVER1,
RB1, RBAK, RBBP4, RBBP5, RBBP6, RBBP7, RBCK1, RBFOX2, RBL1, RBL2, RBM10, RBM14, RBM15, RBM15B, RBM17, RBM25, RBM26, RBM27, RBM33, RBM39, RBM4, RBM41, RBM47, RBM48, RBM4B,
RBM7, RBM8A, RBMS1, RBMX, RBMX2, RBMY1A1, RBPJ, RBPMS, RBX1, RCHY1, RCN2, RCOR1, RCOR3, RCVRN, RDH10, RDH12, RDH13, RDH5, RDX, RECQL4, RECQL5, REL, RELA, RELB, REPS1,
REPS2, RERE, REST, RET, REV1, RFC1, RFC2, RFC3, RFC4, RFC5, RFFL, RFWD3, RFX1, RFX3, RGS13, RGS14, RGS19, RGS20, RGS4, RHEB, RHOA, RHOB, RHOF, RHOG, RHOQ,
RIC8A, RICTOR, RIF1, RIGI, RIMBP2, RIMS1, RIN1, RIN2, RIN3, RING1, RIOK1, RIOK2, RIOK3, RIPK1, RIPK2, RIPK3, RLIM, RMDN3, RNASEL, RND2, RNF10, RNF11, RNF111, RNF113A, RNF115,
RNF125, RNF126, RNF128, RNF138, RNF14, RNF141, RNF144A, RNF144B, RNF146, RNF149, RNF185, RNF19A, RNF2, RNF20, RNF212, RNF213, RNF32, RNF34, RNF39, RNF40, RNF41, RNF6, RNF7, RNPS1, ROCK1,
ROCK2, ROR1, RORA, RORC, ROS1, RPA1, RPA2, RPA3, RPA4, RPAP3, RPGRIP1L, RPH3AL, RPL23A, RPL8, RPRD1A, RPRD1B, RPRD2, RPS10, RPS16, RPS2, RPS24, RPS27A, RPS28, RPS3, RPS6KA1,
RPS6KA2, RPS6KA3, RPS6KA4, RPS6KA5, RPS6KA6, RPS6KB1, RPS6KB2, RPTOR, RRAD, RRAS, RRAS2, RREB1, RRM2, RRM2B, RRP12, RRP7A, RRP9, RSF1, RSPRY1, RUNX1, RUNX2, RUNX3, RUSC2, RUVBL1, RUVBL2,
RWDD2B, RWDD3, RWDD4, RXRA, RXRB, RYBP, RYK, RYR1, RYR2, S100A1, S100A10, S100A11, S100A2, S100A4, S100A6, S100A7, S100A8, S100A9, S100B, SAAL1, SACS, SAE1, SAFB, SAFB2, SALL1,
SAMD1, SAMD3, SAMD4B, SAMHD1, SAR1A, SARS1, SARS2, SART3, SATB1, SATB2, SAV1, SCAF4, SCAP, SCML1, SCML2, SCN4A, SCN5A, SCO2, SCRIB, SCYL1, SDAD1, SDCBP, SDF4, SEC13, SEH1L,
SEL1L, SELENBP1, SELENOT, SEMA3F, SEMA4C, SEMA4D, SEMA7A, SETD2, SETD3, SETD7, SETDB1, SETMAR, SF1, SF3A1, SF3A2, SF3B1, SF3B3, SF3B4, SFPQ, SGK1, SGO1, SGSM3, SH2B1, SH2B3, SH2D1A,
SH2D1B, SH2D2A, SH2D3A, SH2D3C, SH2D4A, SH3BGRL, SH3BGRL3, SH3BP1, SH3BP2, SH3BP4, SH3D19, SH3GL1, SH3GL2, SH3GL3, SH3GLB1, SH3KBP1, SH3PXD2A, SH3RF1, SH3RF2, SH3YL1, SHANK1, SHANK2, SHANK3, SHB, SHC1,
SHC2, SHC3, SHC4, SHD, SHE, SHOX, SHOX2, SHPRH, SIK1, SIPA1L2, SIPA1L3, SIRT1, SIRT2, SIRT6, SIRT7, SKAP1, SKIC8, SLA, SLA2, SLC25A23, SLC4A1AP, SLIRP, SMAD1, SMAD2, SMAD3,
SMAD4, SMAD5, SMAD6, SMAD7, SMAD9, SMARCA1, SMARCA2, SMARCA4, SMARCA5, SMARCAD1, SMARCAL1, SMARCC1, SMARCC2, SMARCD1, SMARCD2, SMARCD3, SMG1, SMG7, SMN1, SMNDC1, SMPD1, SMURF1, SMURF2, SMYD2, SNAI1,
SNAI2, SNAP23, SNAP25, SNAPC4, SNCAIP, SND1, SNIP1, SNRNP200, SNRNP40, SNRNP70, SNRPA, SNTB2, SNX1, SNX10, SNX12, SNX16, SNX17, SNX19, SNX2, SNX27, SNX3, SNX4, SNX5, SNX6, SNX8,
SNX9, SOCS1, SOCS6, SOCS7, SOD2, SORBS1, SORBS2, SORBS3, SOS1, SOS2, SP1, SP140, SP2, SP3, SP4, SPARCL1, SPAST, SPATS2L, SPDEF, SPG7, SPI1, SPIB, SPOCK1, SPRED1, SPRED2,
SPTA1, SPTAN1, SPTBN1, SQSTM1, SRBD1, SRC, SRCAP, SREBF1, SREBF2, SREK1, SRGAP1, SRP68, SRPK1, SRPK2, SRPK3, SRSF1, SRSF10, SRSF11, SRSF2, SRSF3, SRSF5, SRSF6, SRSF7, SRSF8, SRSF9,
SSB, SSBP1, SSH1, SSH2, ST13, STAC, STAG1, STAG2, STAM, STAM2, STAP1, STAP2, STARD13, STAT1, STAT2, STAT3, STAT5A, STAT5B, STAT6, STIP1, STK11, STK16, STK24, STK26, STK3,
STK33, STK35, STK38, STK4, STRADB, STRAP, STRN, STRN3, STUB1, STX11, STX12, STX1A, STX2, STX4, STX5, STX7, SUCLG1, SUCLG2, SUGT1, SUMO1, SUMO2, SUMO3, SUMO4, SUPT3H, SUPT6H,
SUPV3L1, SUV39H1, SUV39H2, SUZ12, SYK, SYMPK, SYN1, SYNCRIP, SYNE1, SYNE2, SYNJ2, SYNPO2, SYTL2, SYVN1, TAB2, TADA2B, TAF11, TAF12, TAF15, TAF1C, TAF2, TAF3, TAF4, TAF5, TAF5L,
TAF6, TAF9, TAF9B, TAGLN2, TAL1, TANC1, TARDBP, TBC1D2B, TBC1D4, TBCD, TBK1, TBL1X, TBL1XR1, TBL2, TBP, TBX2, TBX21, TBX3, TBX5, TC2N, TCERG1, TCF12, TCF20, TCF3, TCF4,
TDP2, TDRD1, TDRD3, TDRD6, TEC, TEP1, TERF1, TERF2IP, TES, TEX10, TEX14, TFAP4, TFCP2, TFDP1, TFDP2, TFG, TFPI, TGFB1I1, TGFBR1, TGFBR2, TGIF1, TGIF2, THADA, THAP11, THOC1,
THOC6, THRA, THRB, TIAL1, TIAM2, TIFA, TIMM50, TJP1, TJP2, TLE1, TLE4, TLK1, TLK2, TLN1, TLN2, TLX2, TMEM63A, TMEM63B, TMTC4, TMX1, TMX3, TNFAIP3, TNFRSF10A, TNFRSF10B, TNFRSF1A,
TNFRSF21, TNIK, TNK2, TNKS, TNKS2, TNNC1, TNPO1, TNPO2, TNPO3, TNRC6A, TNRC6B, TNS1, TNS3, TNS4, TOLLIP, TOM1L1, TOMM34, TONSL, TOP2A, TOP2B, TOP3A, TOPBP1, TOPORS, TOR4A, TP53,
TP53BP1, TP53BP2, TP53RK, TP63, TP73, TPR, TPX2, TRA2A, TRADD, TRAF2, TRAF3, TRAF4, TRAF6, TRAP1, TRERF1, TRIB1, TRIB2, TRIB3, TRIM13, TRIM16, TRIM2, TRIM21, TRIM22, TRIM23, TRIM24,
TRIM25, TRIM27, TRIM28, TRIM29, TRIM32, TRIM33, TRIM37, TRIM38, TRIM39, TRIM41, TRIM42, TRIM45, TRIM46, TRIM5, TRIM54, TRIM55, TRIM59, TRIM63, TRIM65, TRIM68, TRIM69, TRIM72, TRIM8, TRIOBP, TRIP10,
TRIP12, TRIP13, TRIP4, TRIP6, TRPC1, TRPC3, TRPC4, TRPC5, TRPC6, TRPS1, TRPV1, TRRAP, TSC2, TSG101, TSPOAP1, TSSK4, TTC1, TTC27, TTC33, TTC5, TTI1, TTI2, TTK, TTL, TTN,
TULP4, TUSC3, TWIST1, TWIST2, TXN, TXN2, TXNDC11, TXNDC12, TXNL4B, TXNRD1, TYK2, U2AF1, U2AF1L4, U2AF2, U2SURP, UBA1, UBA2, UBA52, UBA6, UBAC1, UBAP2L, UBASH3A, UBASH3B, UBB, UBD,
UBE2A, UBE2B, UBE2C, UBE2D1, UBE2D2, UBE2D3, UBE2E1, UBE2E2, UBE2E3, UBE2F, UBE2G1, UBE2G2, UBE2H, UBE2I, UBE2J1, UBE2K, UBE2L3, UBE2M, UBE2N, UBE2O, UBE2Q2, UBE2R2, UBE2S, UBE2T, UBE2V1,
UBE2V2, UBE2Z, UBE4A, UBE4B, UBL4A, UBP1, UBQLN1, UBQLN2, UBR1, UBR3, UBXN1, UBXN11, UBXN2A, UBXN2B, UBXN4, UBXN6, UBXN8, UGDH, UHMK1, UHRF1, UHRF2, ULK1, ULK2, UNC13B, UNC13D,
UNC5C, UPF2, USF1, USF2, USP10, USP11, USP12, USP15, USP16, USP19, USP2, USP20, USP24, USP25, USP26, USP28, USP29, USP3, USP32, USP33, USP36, USP37, USP39, USP4, USP42,
USP45, USP47, USP53, USP7, USP8, USP9X, USPL1, UTP18, UTRN, UVRAG, VAC14, VASP, VAT1, VAV1, VAV2, VAV3, VCP, VCPIP1, VDR, VEZF1, VIM, VPS4B, VRK1, VRK2, VRK3,
WAC, WAPL, WAS, WASL, WBP4, WDFY1, WDFY3, WDHD1, WDR1, WDR12, WDR18, WDR26, WDR3, WDR33, WDR4, WDR44, WDR45B, WDR48, WDR5, WDR55, WDR70, WDR77, WDR81, WDR82, WDR83,
WEE1, WFIKKN1, WIPI1, WIPI2, WNK1, WRN, WRNIP1, WSB2, WT1, WWC1, WWOX, WWP1, WWP2, WWTR1, XIAP, XPO1, XPO4, XPO5, XPO6, XPO7, XPOT, XRCC1, YAF2, YAP1, YBX1,
YBX3, YES1, YME1L1, YOD1, YY1, ZAP70, ZBTB1, ZBTB11, ZBTB12, ZBTB14, ZBTB16, ZBTB18, ZBTB2, ZBTB20, ZBTB3, ZBTB32, ZBTB33, ZBTB38, ZBTB41, ZBTB43, ZBTB46, ZBTB7A, ZBTB7B, ZBTB7C, ZC3H7B,
ZCCHC14, ZCRB1, ZDHHC17, ZEB1, ZEB2, ZFC3H1, ZFHX3, ZFP91, ZFPM1, ZFR, ZFYVE1, ZFYVE16, ZFYVE9, ZHX1, ZIC2, ZMAT3, ZMIZ1, ZMYND11, ZNF10, ZNF106, ZNF133, ZNF148, ZNF165, ZNF17, ZNF197,
ZNF200, ZNF211, ZNF217, ZNF230, ZNF234, ZNF239, ZNF24, ZNF264, ZNF280C, ZNF281, ZNF318, ZNF331, ZNF35, ZNF362, ZNF365, ZNF384, ZNF385A, ZNF395, ZNF398, ZNF420, ZNF426, ZNF436, ZNF44, ZNF451, ZNF468,
ZNF512B, ZNF521, ZNF528, ZNF529, ZNF532, ZNF543, ZNF554, ZNF556, ZNF561, ZNF562, ZNF566, ZNF573, ZNF579, ZNF600, ZNF623, ZNF638, ZNF646, ZNF664, ZNF668, ZNF671, ZNF689, ZNF696, ZNF71, ZNF714, ZNF746,
ZNF76, ZNF77, ZNF770, ZNF775, ZNF784, ZNF790, ZNF800, ZNF827, ZNF91, ZNF92, ZNRF2, ZRANB2, ZXDB, ZYG11B, ZYX
